# RPL24

Organism: Homo sapiens
Source: miEAA, NPInter mature

microRNAs (24):
hsa-miR-346, hsa-miR-3160-3p, hsa-miR-523-3p, hsa-miR-518d-3p, hsa-miR-518e-3p, hsa-miR-4300, hsa-miR-576-3p, hsa-miR-575, hsa-miR-34a-3p, hsa-miR-520c-3p, hsa-miR-939-5p, hsa-miR-518f-3p, hsa-miR-548c-3p, hsa-miR-223-3p, hsa-miR-522-3p, hsa-miR-1202, hsa-miR-145-3p, hsa-miR-519c-3p, hsa-miR-610, hsa-miR-526a-5p, hsa-miR-920, hsa-miR-590-3p, hsa-miR-519a-3p, hsa-miR-519b-3p
